Relations of Homo sapiens SLC9A1 in MSigDB transcription factor motif sets, through Pathway Commons

SLC9A1 has its expression controlled by AR; HNF4A; JUN; NR3C1; PAX4; SPI1; STAT1; STAT5A; TFCP2.